GO term: L-histidine transmembrane transporter activity
Species: Xenopus laevis
Database: Gene Ontology annotations
Description: Enables the transfer of L-histidine from one side of a membrane to the other. L-histidine is 2-amino-3-(1H-imidazol-4-yl)propanoic acid.
Identifier: GO:0005290
Parent terms: is a aromatic amino acid transmembrane transporter activity; is a basic amino acid transmembrane transporter activity; is a L-amino acid transmembrane transporter activity; is a azole transmembrane transporter activity
Aspect: molecular function
Evidence codes: IEA electronic annotation; ISS sequence or structural similarity

Genes annotated directly (2):
- slc15a4.L (solute carrier family 15 member 4 L homeolog): enables, ISS; IEA
- slc15a4.S (solute carrier family 15 member 4 S homeolog): enables, IEA
